Pancreatic secretion
Homo sapiens, miEAA, miRPathDB KEGG mature

microRNAs (14):
- hsa-miR-875-3p
- hsa-miR-34c-5p
- hsa-miR-1268b
- hsa-miR-938
- hsa-miR-494-3p
- hsa-miR-4999-5p
- hsa-miR-4659a-5p
- hsa-miR-449a
- hsa-miR-6886-3p
- hsa-miR-941
- hsa-miR-1268a
- hsa-miR-585-3p
- hsa-miR-4659b-5p
- hsa-miR-5590-5p
